WP_ACQUIRED_PARTIAL_LIPODYSTROPHY_BARRAQUER_SIMONS_SYNDROME
Homo sapiens, MSigDB 2026.2.Hs, WikiPathways

Acquired partial lipodystrophy Barraquer Simons syndrome

Exact source: WP5104

Members (10):
- C3 (complement C3)
- C5 (complement C5)
- CFB (complement factor B)
- CFD (complement factor D)
- FNTA (farnesyltransferase, CAAX box, subunit alpha)
- ICMT (isoprenylcysteine carboxyl methyltransferase)
- LMNA (lamin A/C)
- LMNB1 (lamin B1)
- LMNB2 (lamin B2)
- RCE1 (Ras converting CAAX endopeptidase 1)
